Aspergillus aculeatus: curated Gene Ontology annotations
Source: UniProt-GOA
Evidence codes: ISS sequence or structural similarity

pectin catabolic process (biological process, GO:0045490)
- pgaC (Probable endopolygalacturonase C): involved in, ISS
- pgaII (Probable endopolygalacturonase II): involved in, ISS

polygalacturonase activity (molecular function, GO:0004650)
- pgaC: enables, ISS
- pgaII: enables, ISS

extracellular region (cellular component, GO:0005576)
- pgaC: located in, ISS
- pgaII: located in, ISS
